GO term: detection of chemical stimulus involved in sensory perception of smell
Species: Homo sapiens
Database: Gene Ontology annotations
Description: The series of events involved in the perception of smell in which an olfactory chemical stimulus is received and converted into a molecular signal.
Identifier: GO:0050911
Synonyms: perception of smell, detection of chemical stimulus; perception of smell, sensory detection of chemical stimulus; perception of smell, sensory transduction of chemical stimulus; sensory detection of chemical stimulus during perception of smell; sensory detection of scent; sensory detection of smell
Parent terms: is a detection of chemical stimulus involved in sensory perception; part of sensory perception of smell
Aspect: biological process
Evidence codes: IBA biological aspect of ancestor; IDA direct assay; IEA electronic annotation; ISS sequence or structural similarity

Genes annotated directly (8):
- CNGB1 (cyclic nucleotide gated channel subunit beta 1): involved in, ISS (occurs in olfactory epithelial cell; part of response to odorant); IEA
- OR6A2 (olfactory receptor family 6 subfamily A member 2): involved in, IDA PMID:41570822; IBA; IEA
- OR51E2 (olfactory receptor family 51 subfamily E member 2): involved in, IDA PMID:36922591
- OR5AN1 (olfactory receptor family 5 subfamily AN member 1): involved in, IDA PMID:25901328; IDA PMID:27098692; IDA PMID:29632183; IDA PMID:36625229
- OR1A1 (olfactory receptor family 1 subfamily A member 1): involved in, IDA PMID:27916747; IDA PMID:29632183; IDA PMID:35686936
- OR5V1 (olfactory receptor family 5 subfamily V member 1): involved in, ISS; IBA
- OR2C1 (olfactory receptor family 2 subfamily C member 1): involved in, IBA; IEA
- SLC24A4 (solute carrier family 24 member 4): involved in, ISS (occurs in olfactory epithelial cell; part of response to odorant); IEA

Genes annotated directly: involved in, IEA (295):
A0A2R8Y5I8, LOC124905359, OR10Q1, OR10V1, OR10W1, OR10X1, OR11A1, OR11G2, OR11H1, OR11H12, OR11H2, OR11H4, OR11H6, OR11H7, OR11L1, OR13A1, OR14A16, OR14A2, OR14C36, OR14I1, OR14J1, OR14K1, OR14L1, OR1A2, OR1B1,
OR1C1, OR1D2, OR1D4, OR1D5, OR1E1, OR1E2, OR1E3, OR1F1, OR1F12P, OR1F2P, OR1G1, OR1I1, OR1J1, OR1J2, OR1J4, OR1L1, OR1L3, OR1L4, OR1L6, OR1L8, OR1M1, OR1N1, OR1N2, OR1P1, OR1Q1,
OR1S1, OR1S2, OR2AP1, OR2AT4, OR3A1, OR3A2, OR3A3, OR3A4P, OR4A15, OR4A16, OR4A47, OR4A4P, OR4A5, OR4A8, OR4B1, OR4C11, OR4C12, OR4C13, OR4C15, OR4C16, OR4C3, OR4C45, OR4C46, OR4C5, OR4C6,
OR4D1, OR4D10, OR4D11, OR4D2, OR4D5, OR4D6, OR4D9, OR4F15, OR4F16, OR4F17, OR4F21, OR4F4, OR4F5, OR4F6, OR4K1, OR4K13, OR4K14, OR4K15, OR4K17, OR4K2, OR4K3, OR4K5, OR4L1, OR4M1, OR4M2,
OR4M2B, OR4N2, OR4N4, OR4N4C, OR4N5, OR4P4, OR4Q2, OR4Q3, OR4S1, OR4S2, OR4X1, OR4X2, OR51A2, OR51A4, OR51A7, OR51B2, OR51B4, OR51B5, OR51B6, OR51C1, OR51D1, OR51E1, OR51F1, OR51F2, OR51G1,
OR51G2, OR51H1, OR51I1, OR51I2, OR51J1, OR51L1, OR51M1, OR51Q1, OR51S1, OR51T1, OR51V1, OR52A1, OR52A4P, OR52A5, OR52B2, OR52B4, OR52B6, OR52D1, OR52E1, OR52E2, OR52E4, OR52E5, OR52E6, OR52E8, OR52H1,
OR52I1, OR52I2, OR52J3, OR52K1, OR52K2, OR52L1, OR52L2P, OR52M1, OR52N1, OR52N2, OR52N4, OR52N5, OR52P1, OR52R1, OR52W1, OR52Z1, OR56A1, OR56A3, OR56A4, OR56A5, OR56B1, OR56B2, OR56B4, OR5A1, OR5A2,
OR5AC1, OR5AC2, OR5AK2, OR5AK3P, OR5AL1, OR5AP2, OR5AR1, OR5AS1, OR5AU1, OR5B12, OR5B17, OR5B2, OR5B21, OR5B3, OR5BS1, OR5C1, OR5D13, OR5D14, OR5D16, OR5D18, OR5D3, OR5F1, OR5G3, OR5H1, OR5H14,
OR5H15, OR5H2, OR5H6, OR5H8, OR5I1, OR5J2, OR5K1, OR5K2, OR5K3, OR5K4, OR5L1, OR5L2, OR5M1, OR5M10, OR5M11, OR5M3, OR5M8, OR5M9, OR5P2, OR5P3, OR5T1, OR5T2, OR5T3, OR5W2, OR6B2,
OR6B3, OR6C1, OR6C2, OR6C3, OR6C4, OR6C6, OR6C65, OR6C68, OR6C70, OR6C74, OR6C75, OR6C76, OR6F1, OR6J1, OR6M1, OR6S1, OR6T1, OR6V1, OR6X1, OR7A10, OR7A17, OR7A2P, OR7A5, OR7C1, OR7C2,
OR7D2, OR7D4, OR7E24, OR7G1, OR7G2, OR7G3, OR8A1, OR8B12, OR8B2, OR8B3, OR8B4, OR8B8, OR8D1, OR8D2, OR8D4, OR8G1, OR8G2P, OR8G3, OR8G5, OR8H1, OR8H2, OR8H3, OR8I2, OR8J1, OR8J2,
OR8J3, OR8K1, OR8K3, OR8K5, OR8S1, OR8U1, OR8U3, OR8U8, OR8U9, OR9A1P, OR9A2, OR9A4, OR9G1, OR9G4, OR9G9, OR9H1, OR9I1, OR9K2, OR9Q1, OR9Q2

Genes annotated directly: involved in, IBA (135):
- OR2M3 (olfactory receptor family 2 subfamily M member 3)
- OR10S1 (olfactory receptor family 10 subfamily S member 1)
- OR2T34 (olfactory receptor family 2 subfamily T member 34)
- OR2AG1 (olfactory receptor family 2 subfamily AG member 1)
- OR2AJ1 (olfactory receptor family 2 subfamily AJ member 1)
- OR2AK2 (olfactory receptor family 2 subfamily AK member 2)
- OR10AC1 (olfactory receptor family 10 subfamily AC member 1 (gene/pseudogene))
- OR2W1 (olfactory receptor family 2 subfamily W member 1)
- OR2T7 (olfactory receptor family 2 subfamily T member 7 (gene/pseudogene))
- OR6N1 (olfactory receptor family 6 subfamily N member 1)
- OR12D2 (olfactory receptor family 12 subfamily D member 2)
- OR10G2 (olfactory receptor family 10 subfamily G member 2)
- OR2M7 (olfactory receptor family 2 subfamily M member 7)
- OR13D1 (olfactory receptor family 13 subfamily D member 1)
- OR13C8 (olfactory receptor family 13 subfamily C member 8)
- OR2J3 (olfactory receptor family 2 subfamily J member 3)
- OR2T11 (olfactory receptor family 2 subfamily T member 11)
- OR2H2 (olfactory receptor family 2 subfamily H member 2)
- OR2A14 (olfactory receptor family 2 subfamily A member 14)
- OR2B3 (olfactory receptor family 2 subfamily B member 3)
- OR10A7 (olfactory receptor family 10 subfamily A member 7)
- OR2C3 (olfactory receptor family 2 subfamily C member 3)
- OR2M4 (olfactory receptor family 2 subfamily M member 4)
- OR13C2 (olfactory receptor family 13 subfamily C member 2)
- OR10J6P (olfactory receptor family 10 subfamily J member 6 pseudogene)
- OR10H4 (olfactory receptor family 10 subfamily H member 4)
- OR2D2 (olfactory receptor family 2 subfamily D member 2)
- OR2T12 (olfactory receptor family 2 subfamily T member 12)
- OR13C9 (olfactory receptor family 13 subfamily C member 9)
- OR10A5 (olfactory receptor family 10 subfamily A member 5)
- OR2H1 (olfactory receptor family 2 subfamily H member 1)
- OR2D3 (olfactory receptor family 2 subfamily D member 3)
- OR10G8 (olfactory receptor family 10 subfamily G member 8)
- OR2L3 (olfactory receptor family 2 subfamily L member 3)
- OR10H3 (olfactory receptor family 10 subfamily H member 3)
- OR6K6 (olfactory receptor family 6 subfamily K member 6)
- OR10Z1 (olfactory receptor family 10 subfamily Z member 1)
- OR2B11 (olfactory receptor family 2 subfamily B member 11)
- OR2W5 (olfactory receptor family 2 subfamily W member 5 (gene/pseudogene))
- LOC112268384 (olfactory receptor 2A1/2A42)
- OR2A25 (olfactory receptor family 2 subfamily A member 25)
- OR10G6 (olfactory receptor family 10 subfamily G member 6)
- OR1K1 (olfactory receptor family 1 subfamily K member 1)
- OR2J2 (olfactory receptor family 2 subfamily J member 2)
- OR2T6 (olfactory receptor family 2 subfamily T member 6)
- OR2K2 (olfactory receptor family 2 subfamily K member 2)
- OR13J1 (olfactory receptor family 13 subfamily J member 1)
- OR10G9 (olfactory receptor family 10 subfamily G member 9)
- OR2T8 (olfactory receptor family 2 subfamily T member 8)
- OR10A4 (olfactory receptor family 10 subfamily A member 4)
- OR13F1 (olfactory receptor family 13 subfamily F member 1)
- OR6K2 (olfactory receptor family 6 subfamily K member 2)
- OR10J5 (olfactory receptor family 10 subfamily J member 5)
- OR2V1 (olfactory receptor family 2 subfamily V member 1)
- OR2I1 (olfactory receptor family 2 subfamily I member 1 (gene/pseudogene))
- OR13C5 (olfactory receptor family 13 subfamily C member 5)
- OR2AE1 (olfactory receptor family 2 subfamily AE member 1)
- OR2T5 (olfactory receptor family 2 subfamily T member 5)
- OR4E1 (olfactory receptor family 4 subfamily E member 1)
- OR2M2 (olfactory receptor family 2 subfamily M member 2)
- OR2W3 (olfactory receptor family 2 subfamily W member 3)
- OR2G3 (olfactory receptor family 2 subfamily G member 3)
- OR2A12 (olfactory receptor family 2 subfamily A member 12)
- OR10D3 (olfactory receptor family 10 subfamily D member 3)
- OR6Q1 (olfactory receptor family 6 subfamily Q member 1)
- OR2A1 (olfactory receptor family 2 subfamily A member 1)
- OR2B8 (olfactory receptor family 2 subfamily B member 8 (gene/pseudogene))
- OR10K2 (olfactory receptor family 10 subfamily K member 2)
- OR13G1 (olfactory receptor family 13 subfamily G member 1)
- OR10G3 (olfactory receptor family 10 subfamily G member 3)
- OR2A5 (olfactory receptor family 2 subfamily A member 5)
- OR6N2 (olfactory receptor family 6 subfamily N member 2)
- OR10G7 (olfactory receptor family 10 subfamily G member 7)
- OR2L8 (olfactory receptor family 2 subfamily L member 8)
- OR10H2 (olfactory receptor family 10 subfamily H member 2)
- OR2M5 (olfactory receptor family 2 subfamily M member 5)
- OR10A3 (olfactory receptor family 10 subfamily A member 3)
- OR2L13 (olfactory receptor family 2 subfamily L member 13)
- OR10A6 (olfactory receptor family 10 subfamily A member 6 (gene/pseudogene))
- OR2J1 (olfactory receptor family 2 subfamily J member 1)
- OR2T1 (olfactory receptor family 2 subfamily T member 1)
- OR6K3 (olfactory receptor family 6 subfamily K member 3)
- OR2T27 (olfactory receptor family 2 subfamily T member 27)
- OR10H5 (olfactory receptor family 10 subfamily H member 5)
- OR2T3 (olfactory receptor family 2 subfamily T member 3)
- OR2T2 (olfactory receptor family 2 subfamily T member 2)
- OR2A2 (olfactory receptor family 2 subfamily A member 2)
- OR2F1 (olfactory receptor family 2 subfamily F member 1)
- OR2W6P (olfactory receptor family 2 subfamily W member 6 pseudogene)
- OR6Y1 (olfactory receptor family 6 subfamily Y member 1)
- OR13H1 (olfactory receptor family 13 subfamily H member 1)
- OR2L2 (olfactory receptor family 2 subfamily L member 2)
- OR10P1 (olfactory receptor family 10 subfamily P member 1)
- OR10AG1 (olfactory receptor family 10 subfamily AG member 1)
- OR10D4P (olfactory receptor family 10 subfamily D member 4 pseudogene)
- OR2V2 (olfactory receptor family 2 subfamily V member 2)
- OR2T33 (olfactory receptor family 2 subfamily T member 33)
- OR2A7 (olfactory receptor family 2 subfamily A member 7)
- OR6B1 (olfactory receptor family 6 subfamily B member 1)
- OR13C7 (olfactory receptor family 13 subfamily C member 7 (gene/pseudogene))
- OR10T2 (olfactory receptor family 10 subfamily T member 2)
- OR2T29 (olfactory receptor family 2 subfamily T member 29)
- OR10A2 (olfactory receptor family 10 subfamily A member 2)
- OR10J4 (olfactory receptor family 10 subfamily J member 4 (gene/pseudogene))
- OR13C6P (olfactory receptor family 13 subfamily C member 6 pseudogene)
- OR2S2 (olfactory receptor family 2 subfamily S member 2)
- OR2T35 (olfactory receptor family 2 subfamily T member 35 (gene/pseudogene))
- OR2B2 (olfactory receptor family 2 subfamily B member 2)
- OR2A4 (olfactory receptor family 2 subfamily A member 4)
- GPR148 (G protein-coupled receptor 148)
- OR10J1 (olfactory receptor family 10 subfamily J member 1)
- OR10K1 (olfactory receptor family 10 subfamily K member 1)
- OR1R1 (olfactory receptor family 1 subfamily R member 1)
- OR10R2 (olfactory receptor family 10 subfamily R member 2)
- OR10G4 (olfactory receptor family 10 subfamily G member 4)
- OR2T10 (olfactory receptor family 2 subfamily T member 10)
- OR12D1 (olfactory receptor family 12 subfamily D member 1 (gene/pseudogene))
- OR2T4 (olfactory receptor family 2 subfamily T member 4)
- OR4E2 (olfactory receptor family 4 subfamily E member 2)
- OR2F2 (olfactory receptor family 2 subfamily F member 2)
- OR2G6 (olfactory receptor family 2 subfamily G member 6)
- OR2L5 (olfactory receptor family 2 subfamily L member 5)
- OR2B6 (olfactory receptor family 2 subfamily B member 6)
- OR2G2 (olfactory receptor family 2 subfamily G member 2)
- OR6P1 (olfactory receptor family 6 subfamily P member 1)
- OR13C3 (olfactory receptor family 13 subfamily C member 3)
- OR10J3 (olfactory receptor family 10 subfamily J member 3 (gene/pseudogene))
- OR2AG2 (olfactory receptor family 2 subfamily AG member 2)
- OR10C1 (olfactory receptor family 10 subfamily C member 1)
- OR2Y1 (olfactory receptor family 2 subfamily Y member 1)
- OR10H1 (olfactory receptor family 10 subfamily H member 1)
- OR12D3 (olfactory receptor family 12 subfamily D member 3)
- OR2Z1 (olfactory receptor family 2 subfamily Z member 1)
- OR10AD1 (olfactory receptor family 10 subfamily AD member 1)
- OR13C4 (olfactory receptor family 13 subfamily C member 4)
